microRNA set: PPARA activates gene expression
Species: Homo sapiens
Database: miEAA, miRPathDB Reactome mature

microRNAs (11):
hsa-miR-33a-5p hsa-miR-6757-5p hsa-miR-429 hsa-miR-30c-5p hsa-miR-155-5p hsa-miR-4641 hsa-miR-27a-3p hsa-miR-3692-3p hsa-miR-1298-5p hsa-miR-574-3p hsa-miR-485-3p
